# Capza2

Organism: Mus musculus
Source: miEAA, miRTarBase mature

microRNAs (2):
- mmu-miR-15a-5p
- mmu-miR-758-3p
